Organism: Homo sapiens
Source: Enrichr library Rare Diseases AutoRIF Gene Lists
Set type: genes associated with a disease
Resource: https://amp.pharm.mssm.edu/geneshot/

Genes (14):
WNT4, TUB, HOXA11, STAR, DDT, SMS, INS, WNT5A, PDX1, HOXA10, IGF1R, PIP, WNT7A, INSR

Gene list: Fetal diethylstilbestrol syndrome
